# cell adhesion mediated by integrin

Organism: Xenopus laevis
Source: Gene Ontology annotations
Aspect: biological process
Evidence codes: ISS sequence or structural similarity

The attachment of a cell, either to another cell or to an underlying substrate such as the extracellular matrix, via an integrin, a heterodimeric adhesion receptor formed by the non-covalent association of particular alpha and beta subunits.

Genes annotated directly (1):
- itga5.L (integrin subunit alpha 5 L homeolog): acts upstream of or within, ISS

Identifier: GO:0033627
Synonyms: cell adhesion mediated by integrin complex
Parent terms: is a cell adhesion
